A band
Sus scrofa, Gene Ontology annotations

The dark-staining region of a sarcomere, in which myosin thick filaments are present; the center is traversed by the paler H zone, which in turn contains the M line.

Identifier: GO:0031672
Synonyms: A disc; anisotropic disc; Q disc; transverse disc
Parent terms: is a cellular anatomical structure; part of sarcomere
Child terms with annotated genes: M band (18); H zone (1)
Aspect: cellular component
Evidence codes: IBA biological aspect of ancestor; IEA electronic annotation

Genes annotated directly (3):
- KLHL40 (kelch like family member 40): is active in, IBA | located in, IEA
- PPP1R12A (protein phosphatase 1 regulatory subunit 12A): is active in, IBA | located in, IEA
- MYL4 (myosin light chain 4): is active in, IBA | located in, IEA

Genes annotated directly: located in, IEA (7):
FRMD4B, KAT2B, MYBPC3, MYH1, MYH2, MYL3, UNC45B

Further genes annotated to more specific terms (17):
- CMYA5 (cardiomyopathy associated 5)
- DST (dystonin)
- KLHL41 (kelch like family member 41)
- LMOD2 (leiomodin 2)
- LRRC39 (leucine rich repeat containing 39)
- MYBPC1 (myosin binding protein C1)
- MYBPC2 (myosin binding protein C2)
- MYBPH (myosin binding protein H)
- MYOM1 (myomesin 1)
- MYOM2 (myomesin 2)
- MYOM3 (myomesin 3)
- NBR1 (NBR1 autophagy cargo receptor)
- OBSCN (obscurin, cytoskeletal calmodulin and titin-interacting RhoGEF)
- PPP2R5A (protein phosphatase 2 regulatory subunit B'alpha)
- SMPX (small muscle protein X-linked)
- SPTBN1 (spectrin beta, non-erythrocytic 1)
- TRIM63 (tripartite motif containing 63)
